Organism: Canis lupus familiaris
Source: Gene Ontology annotations
Aspect: biological process
Evidence codes: IEA electronic annotation

Genes annotated directly (2):
- MRM1: involved in, IEA
- MRM3: involved in, IEA

GO term: rRNA 2'-O-methylation
The addition of a methyl group to the 2'-oxygen atom of a nucleotide residue in an rRNA molecule during ribosome biogenesis.
Identifier: GO:0000451
Parent terms: is a rRNA methylation
